# NONHSAG033806

Organism: Homo sapiens
Source: miEAA, NPInter precursor

microRNAs (1):
- hsa-mir-196a-2
